Organism: Homo sapiens
Source: DisGeNET, all sources
Class: Finding

Score 0.1 to 0.3 (29):
- ABL1 (ABL proto-oncogene 1, non-receptor tyrosine kinase)
- ACTB (actin beta)
- ACTG1 (actin gamma 1)
- JAG1 (jagged canonical Notch ligand 1)
- BPTF (bromodomain PHD finger transcription factor)
- FGFR2 (fibroblast growth factor receptor 2)
- GJA1 (gap junction protein alpha 1)
- NBN (nibrin)
- NOTCH2 (notch receptor 2)
- OPHN1 (oligophrenin 1)
- POLE (DNA polymerase epsilon, catalytic subunit)
- SOX11 (SRY-box transcription factor 11)
- TWIST1 (twist family bHLH transcription factor 1)
- XRCC4 (X-ray repair cross complementing 4)
- AP1S2 (adaptor related protein complex 1 subunit sigma 2)
- NOG (noggin)
- MED12 (mediator complex subunit 12)
- ABCC9 (ATP binding cassette subfamily C member 9)
- SLC9A6 (solute carrier family 9 member A6)
- SATB2 (SATB homeobox 2)
- AP4E1 (adaptor related protein complex 4 subunit epsilon 1)
- KAT6B (lysine acetyltransferase 6B)
- SETD2 (SET domain containing 2, histone lysine methyltransferase)
- SOX18 (SRY-box transcription factor 18)
- PIEZO2 (piezo type mechanosensitive ion channel component 2)
- THOC6 (THO complex subunit 6)
- ASXL3 (ASXL transcriptional regulator 3)
- PIGS (phosphatidylinositol glycan anchor biosynthesis class S)
- RNU4ATAC (RNA, U4atac small nuclear)

Disease: Long nose
UMLS: C1839798
